# metal-dependent deubiquitinase activity

Organism: Candida albicans SC5314
Source: Gene Ontology annotations
Aspect: molecular function
Evidence codes: IBA biological aspect of ancestor; IEA electronic annotation

An metal-dependent isopeptidase activity that cleaves ubiquitin from a target protein to which it is conjugated.

Genes annotated directly (4):
- RPN11: enables, IBA
- UBP13 (ubiquitin-specific protease): enables, IEA
- CAALFM_C210050WA (ubiquitin-specific protease): enables, IEA
- CAALFM_C502660CA (uncharacterized protein): enables, IBA

Identifier: GO:0140492
Synonyms: metal-dependent ubiquitin-like hydrolase activity; metal-dependent ubiquitinyl-like hydrolase activity
Parent terms: is a metallopeptidase activity; is a deubiquitinase activity
